# ZNF77 (zinc finger protein 77)

Organism: Homo sapiens
Source: ChEA3 tissue library, osteoblast
Content: genes co-expressed with the factor in samples of this tissue

Co-expressed genes (300):
CAMK2G, VCP, PODXL2, RP11-501C14.7, PSMD1, WDCP, DDX20, RANBP6, XPO5, KCNU1, DIAPH3, CDC23, ATXN10, ACTR1A, RP11-111F5.2, MTF2, NUP188, GEMIN5, STK26, LARS2, ABCE1, GTF3C2, KPNA1, DHX9, NIPAL1,
SLC25A17, PSMD11, NAF1, CALM2, TAF5L, CHUK, KIF2A, USP14, PPP1R8, CEP85, METAP1, PSME3, CUL2, URB2, DHX15, SNX18P7, HEATR3, AL022067.1, PPP2R2A, WDR75, HNRNPK, DYNC1I2, ZBTB9, PABPC4L, C3orf52,
NOP2, ZSCAN9, G3BP2, DDX21, HSPA8, ZC3HC1, TEX15, CFL1, DOLPP1, MAPRE1, CIAPIN1, GRB2, ZW10, TUBB, DUS2, TUBA1C, RNGTT, TTF2, OTUD6B, SMARCD1, TDG, ACTG1, MED12L, KRT80, NUP205,
ACTR5, CS, INTS9, AGK, LRPPRC, MTA2, ZBTB18, FBXW4P1, ERLEC1P1, POP1, ADIPOR2, GFM2, PGM2, RRN3, ATG4D, NCEH1, MYH9, GLCE, MCTS2, IMMT, OGFOD1, GNL3, HFM1, WBP11, IPO5,
NONO, KPNB1, RRP1B, FASTKD5, NUP153, PHF6, HDX, MEX3A, ACSL4, CDK5R1, TATDN2, ABCF2, NPLOC4, ENTREP2, DCAF12, CTPS1, GCSAM, ZDHHC13, RTEL1, PRKCZ, PDCD1LG2, WDR1, KPNA2, XRCC5, ATP5F1B,
GNAI2, LSG1, AFG3L2, RAG1, VAV3, NUP160, VOPP1, PALD1, MKRN2, MPZL2, MCCC2, ZC4H2, TTLL4, NRARP, NAA15, WDR77, SNX11, NUP93, SLC19A1, IPPK, ZNF887P, ANXA2, EIF4ENIF1, ZNF833P, CDC42,
ARMH3, AP1B1, XPO7, BTBD3, FAM169A, DCAF7, USP5, EFTUD2, POLR3A, NCBP1, IGFBPL1, TUBA1A, TUBA1B, FAM199X, DBNDD1, HMGXB4, CKAP5, PRPF4, ATL2, API5, NOL6, CHST10, PTDSS1, TRIM49, ZNF778,
MYRF, ACTB, TMEM177, GTF3C4, E2F3, SINHCAF, RFWD3, TTC27, CGN, SLC25A20, HSP90AB1, COPB1, OCRL, TSN, PUS7, PLEKHB2, FBXO34, ZSCAN32, SAE1, SNRNP200, OSBPL11, C10orf88, ISY1-RAB43, WRN, HNRNPAB,
G3BP1, GRIP1, ELAC2, SRPK1, MRPS31P4, ZNF416, CSTF2, RP11-686D22.7, IGF2BP1, ERCC3, PIP5K1A, SASS6, DNM2, E2F6, ZNF629, NPPB, CORO1A, SPRTN, ZNF35, UBQLN4, NKRF, NSUN2, PSME4, PRPF8, ACOT9,
EPOP, ATG4A, ALG8, SLC25A13, MSN, COIL, AREL1, RNF182, ZNF749, EDN1, CCNJL, PSMD5, PTPA, LRRC20, NOC3L, ASIC1, CCDC85C, TOMM40L, ZIK1, LINC03124, KCNJ4, ZNF668, AP2B1, DHX33, TAF5,
SSR3, SPTBN2, ARL6IP1, CFAP184, PLCXD2, AP1M2, MARS2, TMEM108, RP11-392E22.9, YWHAZ, PPP3R1, PPP2R5D, FXR2, EXOSC10, AAR2, CTPS2, NELL2, CDK15, SRP72, YTHDF2, ZNF443, ZSWIM3, GFI1, POLR2B, NOLC1,
WDR5, PRMT9, TMSB4X, YOD1, DDX47, CBL, POLR1B, MED17, ZBTB42, RPA1, CFAP58, GFM1, DYNC1LI1, NOL10, KLHL18, PLEKHF2, ZNF280B, LSM11, NSF, JPT2, ADAM19, ZNF670, RP11-27I1.4, MB21D2, C9orf72
